Gene list: Pterygium Of Eye
Species: Homo sapiens
Database: Harmonizome dataset DisGeNET Gene-Disease Associations
Link: https://www.disgenet.org/browser/0/1/0/C4520843
Set type: disease
Association: gene-disease associations curated from genetic association studies
Measurement: genetic association by data aggregation from genome-wide association and other genetic association studies

Genes (154):
MPRIP, PLD1, LOXL1, AIMP2, MATN3, PLXNA2, VDR, CDKN1B, S100B, HBEGF, ACE, PRDX2, JUND, PDPN, FOS, EGF, CRK, HIF1A, SPRR3, LAPTM4B, CLDN4, PCNA, ANG, BCL2, COL3A1,
FGFR3, PMAIP1, ST3GAL3, PSMB5, GABPA, CASP3, MBTPS1, WWOX, TWIST1, FN1, SPARC, CGA, LOX, PTGS2, S100A1, CLU, VEGFA, GRAP2, GHRHR, RAD51, ALDH3A1, MMP9, S100A9, RIPK4, ZEB1,
CHRNG, S100A6, MAPK14, PECAM1, AHSA1, TNF, TGFB1, EPHB2, OGG1, RYR1, CXCL8, KRT12, ELN, UVRAG, S100A11, TP53, KRT4, MTOR, MDM2, PLK1, MMP2, IL6, PPP1R12A, PCYT1A, TERT,
G6PD, ATRX, VIM, CTNNB1, GSTT1, FLT1, ICAM2, FGF2, LDLR, PIK3CA, COL4A1, GHRH, PDGFRA, TCF4, SMN1, FBN1, PRDX1, FBLN5, IGFBP2, PIK3CD, IPO13, ACTB, MMP3, JUN, MMP8,
RAD50, RPE65, TP63, CNTF, CDKN2A, CXCR4, ICAM3, JUNB, MMP1, CCN2, FOSB, POU5F1, MAPK1, CKAP4, RNF19A, APEX1, PIK3CG, EFEMP1, LYVE1, IL1RN, SEMA7A, POLDIP2, CD34, CTLA4, IL1R1,
LRP1, GSTM1, SMAD7, CYP1A1, TRPV1, CXCL12, ZEB2, XRCC6, TRPV3, KRT17, VEGFC, MYC, TAFAZZIN, S100A8, PLAU, XRCC1, CHI3L1, SMN2, IRF6, NFE2L2, PTEN, IGFBP3, PIK3CB, GSTM2, EGFR,
SAT1, KDR, CRIM1, AKT1
